# glucose-6-phosphate isomerase activity

Organism: Saccharomyces cerevisiae S288C
Source: Gene Ontology annotations
Aspect: molecular function
Evidence codes: IBA biological aspect of ancestor; IDA direct assay; IEA electronic annotation; IMP mutant phenotype; RCA reviewed computational analysis

Catalysis of the reaction: alpha-D-glucose 6-phosphate = beta-D-fructose 6-phosphate.

Genes annotated directly (1):
- PGI1 (glucose-6-phosphate isomerase): enables, IDA PMID:1730590; IMP PMID:3007940; IDA PMID:6572382; IEA; 4 more

Identifier: GO:0004347
Parent terms: is a intramolecular oxidoreductase activity, interconverting aldoses and ketoses
